Organism: Schizosaccharomyces pombe
Source: PomBase single-locus phenotype annotations

Genes whose perturbation gives this phenotype (1):
- klp5 (kinesin-8 family plus-end directed microtubule motor Klp5): klp5delta (deletion, microscopy) PMID:27146110

Phenotype: delayed onset of mitotic sister chromatid biorientation
A cellular process phenotype observed in the vegetative growth phase of the life cycle in which mitotic sister chromatid biorientation begins later than normal.
Identifier: FYPO:0006045
Synonyms: delayed mitotic sister chromatid biorientation; delayed onset of mitotic sister chromatid biorientation during vegetative growth; mitotic sister chromatid biorientation delayed
Parent terms: is a abnormal mitotic sister chromatid biorientation
